CMP catabolic process
Sus scrofa, Gene Ontology annotations

The chemical reactions and pathways resulting in the breakdown of CMP, cytidine monophosphate.

Identifier: GO:0006248
Synonyms: CMP breakdown; CMP catabolism; CMP degradation
Parent terms: is a pyrimidine ribonucleoside monophosphate catabolic process; is a pyrimidine ribonucleotide catabolic process; is a CMP metabolic process
Aspect: biological process
Evidence codes: IEA electronic annotation

Genes annotated directly: involved in, IEA (4):
- DPYD (dihydropyrimidine dehydrogenase)
- CDA (cytidine deaminase)
- DPYS (dihydropyrimidinase)
- UPP2 (uridine phosphorylase 2)
